POU2AF1 (POU class 2 homeobox associating factor 1)
Homo sapiens, RegNetwork

Targets (13):
ID2, IGH, POU2F1, POU2F2, SIAH1, SIAH2, SLC22A1, SLC22A2, SPIB, SUB1, SYK, TK1, TNFRSF17
